# HOXA5 (homeobox A5)

Organism: Homo sapiens
Source: ChEA3 tissue library, brain
Content: genes co-expressed with the factor in samples of this tissue

Co-expressed genes (300):
HOXB5 RBP1 HOXB8 HOXA3 HOXB9 HOXB3 HOXB6 SKAP2 HOXC5 HOXA4 HOXC6 HOXC4 HOXD3 HOXA1 GFRA1 MNX1 JPT1 STMN2 ISL1 H3-3A CD24 NREP NKX1-1 INA TUBB2B
GLRA2 RP11-476J6.1 SLC5A7 NGFR ONECUT2 CRMP1 YBX1 HOXA6 NELL1 HOXA7 SLIT2 PBX3 HOXB2 BACH2 DPYSL5 NRG1 MARCKSL1 DPYSL4 CBX1 PCBP2 EBF3 SCRT2 RNF122 RPS4XP22 NKAIN1
HOXB7 RP11-241J12.1 DRAXIN GPC2 PRPS1P1 RPL10 LA16C-60G3.6 PCDHB2 TUBB3 HES6 TMEM176B NMS AC009336.19 DEFA9P ZMIZ1 SNRPF ZNF503 VANGL2 SLC18A3 LHX3 SMARCD1 OR13H1 PAFAH1B3 DCX CTC-550M4.1
SLIT3 RPS13 RPL24 SERF1B MSI1 RPS17 LIPH PHF21B VAV2 ATP5MG TMEM132E DEFA8P DUSP4 RPS23 RPL37 RPL36 PLPPR3 RPL11 RP13-619I2.2 DPYSL3 RPS20 ESRRB RP1-154J13.3 RP11-314A20.1 RPL38
ACTG1P23 HOXA9 MIDN COTL1 SBK1 TSHZ2 RCOR2 IGF2BP1 RPS21 MAP6 AC073476.1 HMGB3 EPB41 RPL31P53 ID3 MLLT11 UBA52 FAM110A GDAP1L1 TMSB10P1 SOX14 RP1-281E18.1 LRRC30 ELOCP20 P2RX3
NEFM NACA SLC60A2P1 LHX1 RPL35A NACA4P MLLT3 SMARCA4 BTF3 MEIS1 GREB1 CACNA1H RPL14 CTA-85E5.6 RANP9 ONECUT1 PSMA7 RPLP0P2 ODC1 ZSWIM6 RNASE8 RP11-339D20.1 CTC-260E6.7 RPAIN RP11-1217F2.9
RPS7 MACROH2A2 HNRNPAB RPS10 RP11-512N21.1 PBX1 OR9K2 OR8B3 RPLP2 IGBP1 RPL12 RP5-994D16.11 PAK2 RPL17 ACTG1 TSHZ1 CTD-2335O3.2 ATP6V1G1 DCC SLC44A5 FNTAP1 RP11-223J6.1 EEF1B2 DTD1 HOXB4
ERVW-2 RPL13A CYP26B1 COMP RAD9A RPS12 RBM22P2 MESTP1 PDCD5 RP11-691N7.6 CTB-63M22.1 RP11-290O12.1 GRB2 ARIH2P1 RPS4X HMGN2P22 RP11-445O16.2 LAPTM4B KHDRBS1 MCMDC2 RPL28 LA16C-349E11.1 RP11-621K7.1 RPL32 AC018738.2
NME1 TSPAN18 HMGN1 ATP5F1E OR56A7P EBNA1BP2 SLC2A4 SMARCC1 MRPS21 RP5-884C9.3 RPL17-C18orf32 POU2F2 OXA1L RPL22 AC073850.6 AC006386.1 AC012005.1 PCBP1 RPL6 VDAC2 RP11-36C20.1 BTBD7P1 OR8A2P TPSG1 OR7E121P
RPL39P31 CRABP1 RPS26 LRRC75A AC009977.1 FGFBP3 RPL30 SSBP3 TIMM8B SLC6A18 RP11-349G13.2 RPL31 PTMA RPL35 RP1-107N3.2 CELF3 KIF26A NDUFB4 RP11-475D10.5 TMEM258 PHB2 EIF5AL1 ARL2BPP5 FAM231A CRABP2
RP11-369K17.2 PRICKLE4 ACE3P PPP1R14C AL355480.3 RTRAF KDM1A MARK3P3 PRPH MTCO3P46 RP11-393K12.4 RPL27 LYPD4 RPL13 RP11-113A11.3 FAM231C RPL10A ATG3P1 OR10U1P AC011431.1 RP11-170L3.2 RP1-276J11.2 ELAVL4 KRTAP10-6 EEF1A1P40
UPF3AP1 PRMT1 RPL4 SKOR2 RPL5P2 RP11-8L8.1 UGT2B25P ARPC3P5 EIF3H RP11-338I24.1 OR7E36P TUBA4B HINT1 RPL36AL RP11-587P21.1 RPS5 TMSB15A HMGB3P12 UBL5P1 OOSP2 MEIS2 RP11-167P23.2 AC073072.6 RPS12P5 SLC4A1
